# Immediate Hypersensitivity

Organism: Rattus norvegicus
Source: Rat Genome Database disease ontology annotations
Further genes annotated only to more specific terms: 795
Evidence codes: IEP expression pattern; IMP mutant phenotype; ISO sequence orthology

Hypersensitivity reactions which occur within minutes of exposure to challenging antigen due to the release of histamine which follows the antigen-antibody reaction and causes smooth muscle contraction and increased vascular permeability.

Genes annotated directly (20):
- Arg1 (arginase 1): ISO PMID:16387594
- Arg2 (arginase 2): ISO PMID:16387594
- Ccl11 (C-C motif chemokine ligand 11): IEP PMID:15823807
- Ccl5 (C-C motif chemokine ligand 5): IEP PMID:15823807
- Dennd1b (DENN domain containing 1B): ISO PMID:28668455
- Dhodh (dihydroorotate dehydrogenase): IMP PMID:9918599
- Egfr (epidermal growth factor receptor): ISO PMID:20357714
- Egr1 (early growth response 1): ISO PMID:19188657
- Fcer2 (Fc epsilon receptor II): ISO from CTD PMID:22967010
- Il10 (interleukin 10): ISO from CTD PMID:20485159
- Il13 (interleukin 13): ISO PMID:16024972; ISO from CTD PMID:20485159
- Il18 (interleukin 18): ISO from CTD PMID:22967010
- Il33 (interleukin 33): ISO from CTD PMID:22967010
- Il4 (interleukin 4): ISO from CTD PMID:12755381
- Il4r (interleukin 4 receptor): ISO from CTD PMID:20485159
- Ms4a2 (membrane spanning 4-domains A2): ISO from CTD PMID:20485159; ISO PMID:8817330 | susceptibility, ISO PMID:8817330
- Pla2g7 (phospholipase A2 group VII): ISO from CTD PMID:10733466
- Rora (RAR-related orphan receptor A): ISO PMID:30539779
- Selp (selectin P): ISO PMID:12929084
- Spink5 (serine peptidase inhibitor, Kazal type 5): ISO PMID:11544479

Identifier: DOID:9002850
Synonyms: Atopic Hypersensitivity; IgE Mediated Hypersensitivity; Type I Hypersensitivity
Parent terms: is a allergic disease
Child terms with annotated genes: respiratory allergy (735); allergic conjunctivitis (28); eosinophilic esophagitis (13); urticaria (51); food allergy (24); atopic dermatitis (136); Anaphylaxis (17)
